# Hypsarrhythmia

Organism: Homo sapiens
Source: Harmonizome dataset DisGeNET Gene-Phenotype Associations
Set type: phenotype
Association: gene-phenotype associations curated from genetic association studies
Measurement: genetic association by data aggregation from genome-wide association and other genetic association studies

Hypsarrhythmia is abnormal interictal high amplitude waves and a background of irregular spikes. There is continuous (during wakefulness), high-amplitude (>200 Hz), generalized polymorphic slowing with no organized background and multifocal spikes demonstrated by electroencephalography (EEG). (Human Phenotype Ontology, HP_0002521)

Genes (152):
AARS1, ABCC8, ACTL6B, AIMP1, AIMP2, ALG13, ALG2, ALG3, AP3B2, ARFGEF2, ARV1, ARX, ASNS, ATAD1, ATP6V1A, B3GALNT2, CACNA1A, CACNA1B, CACNA1E, CASK, CC2D1A, CCDC88A, CDKL5, CLIP1, CLTC,
CNKSR2, CNPY3, CNTNAP2, CRADD, CRBN, CRH, CYFIP2, DCPS, DHDDS, DNM1, DOCK7, DOLK, EDC3, EEF1A2, EPM2A, ERMARD, EZR, FBXO31, FERRY3, FGF12, FMN2, FRRS1L, GABBR2, GABRB1, GABRB2,
GABRG2, GCK, GLYCTK, GNAO1, GRIK2, GRIN2B, GRIN2D, GUF1, HCFC1, HCN1, HIBCH, HMGCL, HNMT, HSD17B4, IARS2, IER3IP1, INS, IRF2BPL, KCNA1, KCNA2, KCNB1, KCNJ11, KCNQ2, KCNT2, KDM5B,
KIF1A, LINS1, LMAN2L, MAN1B1, MBOAT7, MED17, MED23, MED25, METTL23, MFF, NDST1, NECAP1, NEUROD2, NF1, NHLRC1, NRXN1, NSUN2, NTRK2, NUS1, PARS2, PDX1, PGAP1, PHACTR1, PHGDH, PIGA,
PIGC, PIGP, PIGQ, PIGW, PLAA, PLCB1, PNKP, POMC, PPP3CA, PRSS12, PTS, RALGAPB, ROGDI, RSRC1, SARS1, SCN2A, SCN3A, SCN8A, SETBP1, SIK1, SLC13A5, SLC1A2, SLC25A22, SLC35A2, SLC39A8,
SLC45A1, SPTAN1, SRD5A3, ST3GAL3, STXBP1, SYNGAP1, SYNJ1, SZT2, TECR, TGFB1, TIMM50, TNIK, TRAK1, TRAPPC12, TRAPPC9, TRIM8, TSC1, TSC2, TUSC3, UBA5, UPB1, WARS2, WASHC4, WWOX, YWHAG,
ZC3H14, ZNHIT3

Link: https://www.disgenet.org/browser/0/1/0/C0684276
